microRNA set: retinal cone cell apoptotic process (GO:0097474)
Species: Rattus norvegicus
Database: miEAA, GO Annotations indirect mature

microRNAs (1):
rno-miR-27a-3p
